Organism: Mus musculus
Source: Gene Ontology annotations
Aspect: biological process
Evidence codes: IBA biological aspect of ancestor; IEA electronic annotation; IMP mutant phenotype; ISO sequence orthology

Genes annotated directly (5):
- Aifm1 (apoptosis-inducing factor, mitochondrion-associated 1): involved in, IMP PMID:26004228; ISO
- Hspd1 (heat shock protein 1 (chaperonin)): involved in, IBA
- Ccs (copper chaperone for superoxide dismutase): involved in, IEA; ISO
- Chchd4 (coiled-coil-helix-coiled-coil-helix domain containing 4): involved in, IEA; IBA
- AU015836 (expressed sequence AU015836): involved in, IEA

Further genes annotated to more specific terms (1):
Gfer

GO term: protein import into mitochondrial intermembrane space
The import of proteins from the cytosol across the outer mitochondrial membrane into the intermembrane space.
Identifier: GO:0045041
Synonyms: mitochondrial intermembrane space protein import; protein import into mitochondrial IMS; protein transport into mitochondrial IMS; protein transport into mitochondrial intermembrane space
Parent terms: is a mitochondrial protein import pathway
Child terms with annotated genes: protein import into the intermembrane space via the disulfide relay system (3)
